# Abnormal Discrimination Learning MP:0002802

Organism: Mus musculus
Source: Enrichr library MGI Mammalian Phenotype Level 4 2024
Set type: genes associated with a phenotype
Resource: http://www.informatics.jax.org/

Genes (10):
Cacna1b, Cacnb3, Dlg4, Grid2, Nf1, Nptx2, Rasgrf1, Spred1, Syngap1, Ubr1
